Organism: Homo sapiens
Source: Harmonizome dataset HMDB Metabolites of Enzymes
Set type: metabolite
Association: protein-metabolite associations by manual literature curation
Measurement: association by literature curation

Genes (80):
- ACAP1 (ArfGAP with coiled-coil, ankyrin repeat and PH domains 1)
- ASAP1 (ArfGAP with SH3 domain, ankyrin repeat and PH domain 1)
- ATP10A (ATPase phospholipid transporting 10A (putative))
- ATP10B (ATPase phospholipid transporting 10B (putative))
- ATP10D (ATPase phospholipid transporting 10D (putative))
- ATP11A (ATPase phospholipid transporting 11A)
- ATP11B (ATPase phospholipid transporting 11B (putative))
- ATP11C (ATPase phospholipid transporting 11C (ATP11C blood group))
- ATP8A1 (ATPase phospholipid transporting 8A1)
- ATP8A2 (ATPase phospholipid transporting 8A2)
- ATP8B1 (ATPase phospholipid transporting 8B1)
- ATP8B2 (ATPase phospholipid transporting 8B2)
- ATP8B3 (ATPase phospholipid transporting 8B3)
- ATP8B4 (ATPase phospholipid transporting 8B4 (putative))
- ATP9A (ATPase phospholipid transporting 9A)
- CAVIN2 (caveolae associated protein 2)
- INPP5D (inositol polyphosphate-5-phosphatase D)
- INPPL1 (inositol polyphosphate phosphatase like 1)
- PIGA (phosphatidylinositol glycan anchor biosynthesis class A)
- PIGB (phosphatidylinositol glycan anchor biosynthesis class B)
- PIGC (phosphatidylinositol glycan anchor biosynthesis class C)
- PIGF (phosphatidylinositol glycan anchor biosynthesis class F)
- PIGG (phosphatidylinositol glycan anchor biosynthesis class G (EMM blood group))
- PIGH (phosphatidylinositol glycan anchor biosynthesis class H)
- PIGL (phosphatidylinositol glycan anchor biosynthesis class L)
- PIGM (phosphatidylinositol glycan anchor biosynthesis class M)
- PIGN (phosphatidylinositol glycan anchor biosynthesis class N)
- PIGO (phosphatidylinositol glycan anchor biosynthesis class O)
- PIGQ (phosphatidylinositol glycan anchor biosynthesis class Q)
- PIGS (phosphatidylinositol glycan anchor biosynthesis class S)
- PIGT (phosphatidylinositol glycan anchor biosynthesis class T)
- PIGU (phosphatidylinositol glycan anchor biosynthesis class U)
- PIGV (phosphatidylinositol glycan anchor biosynthesis class V)
- PIGW (phosphatidylinositol glycan anchor biosynthesis class W)
- PIGX (phosphatidylinositol glycan anchor biosynthesis class X)
- PIGY (phosphatidylinositol glycan anchor biosynthesis class Y)
- PIGZ (phosphatidylinositol glycan anchor biosynthesis class Z (Gwada blood group))
- PIK3C3 (phosphatidylinositol 3-kinase catalytic subunit type 3)
- PIK3CA (phosphatidylinositol-4,5-bisphosphate 3-kinase catalytic subunit alpha)
- PIK3CB (phosphatidylinositol-4,5-bisphosphate 3-kinase catalytic subunit beta)
- PIK3CD (phosphatidylinositol-4,5-bisphosphate 3-kinase catalytic subunit delta)
- PIK3CG (phosphatidylinositol-4,5-bisphosphate 3-kinase catalytic subunit gamma)
- PIP4P1 (phosphatidylinositol-4,5-bisphosphate 4-phosphatase 1)
- PIP4P2 (phosphatidylinositol-4,5-bisphosphate 4-phosphatase 2)
- PISD (phosphatidylserine decarboxylase)
- PITPNA (phosphatidylinositol transfer protein alpha)
- PITPNB (phosphatidylinositol transfer protein beta)
- PITPNC1 (phosphatidylinositol transfer protein cytoplasmic 1)
- PITPNM1 (phosphatidylinositol transfer protein membrane associated 1)
- PITPNM2 (phosphatidylinositol transfer protein membrane associated 2)
- PITPNM3 (PITPNM family member 3)
- PLA1A (phospholipase A1 member A)
- PLCB1 (phospholipase C beta 1)
- PLCB2 (phospholipase C beta 2)
- PLCB3 (phospholipase C beta 3)
- PLCB4 (phospholipase C beta 4)
- PLCD1 (phospholipase C delta 1)
- PLCD3 (phospholipase C delta 3)
- PLCD4 (phospholipase C delta 4)
- PLCE1 (phospholipase C epsilon 1)
- PLCG1 (phospholipase C gamma 1)
- PLCG2 (phospholipase C gamma 2)
- PLCH1 (phospholipase C eta 1)
- PLCH2 (phospholipase C eta 2)
- PLCXD1 (phosphatidylinositol specific phospholipase C X domain containing 1)
- PLCXD2 (phosphatidylinositol specific phospholipase C X domain containing 2)
- PLCXD3 (phosphatidylinositol specific phospholipase C X domain containing 3)
- PLCZ1 (phospholipase C zeta 1)
- PLEKHA8 (pleckstrin homology domain containing A8)
- PLSCR1 (phospholipid scramblase 1)
- PLSCR2 (phospholipid scramblase 2)
- PLSCR3 (phospholipid scramblase 3)
- PLSCR4 (phospholipid scramblase 4)
- PLSCR5 (phospholipid scramblase family member 5)
- PLTP (phospholipid transfer protein)
- PREX1 (phosphatidylinositol-3,4,5-trisphosphate dependent Rac exchange factor 1)
- PTDSS1 (phosphatidylserine synthase 1)
- PTDSS2 (phosphatidylserine synthase 2)
- PTEN (phosphatase and tensin homolog)
- TPTE2 (transmembrane phosphoinositide 3-phosphatase and tensin homolog 2)

Gene list: PIP2(16:0/20:3(5Z,8Z,11Z))
Link: http://www.hmdb.ca/metabolites/HMDB10041
